Dicerorhinus sumatrensis: curated Gene Ontology annotations
Source: UniProt-GOA
Evidence codes: ISS sequence or structural similarity

mitochondrial inner membrane (cellular component, GO:0005743)
- MT-CYB (Cytochrome b): located in, ISS

plasma membrane (cellular component, GO:0005886)
- HFE (Hereditary hemochromatosis protein homolog): located in, ISS
